# LINC02654

Organism: Homo sapiens
Source: Enrichr library lncHUB lncRNA Co-Expression
Set type: genes whose expression correlates most with the named gene across public RNA-seq samples
Resource: https://amp.pharm.mssm.edu/lnchub/

Genes (100):
BECN2, CABP2, CCDC116, CCT8L2, CDCP2, CIMAP1A, CYLC2, DEFB113, DEFB118, DEFB136, DNAJB8, DRC11L, ELOA3BP, ELOA3DP, ELOA3P, FAM221B, FOXD4L4, GOLGA6A, GOLGA6B, GOLGA6C, GOLGA6D, GOLGA6L2, GOLGA6L22, GOLGA8F, GPR148,
IFNA4, IQCF2, KRTAP10-9, LITAFD, MRGPRG, NFILZ, OR10AG1, OR10C1, OR10K1, OR10K2, OR13C8, OR14J1, OR1S1, OR1S2, OR2A5, OR2AJ1, OR2B3, OR2F2, OR2M2, OR2T1, OR2T35, OR4C16, OR4K17, OR4K2, OR4X1,
OR51A4, OR51M1, OR52M1, OR5A2, OR5AR1, OR5AS1, OR5H14, OR5W2, OR6F1, OR6J1, OR6K6, OR6S1, OR8B12, OR8D1, OR8U3, OR9Q1, PRKACG, PROP1, SLC35G3, SLC35G4, SLC35G5, SPATA31D4, TAAR5, TAS2R16, TBC1D26,
TBC1D28, TMEM225, TTLL8, USP17L10, USP17L11, USP17L12, USP17L13, USP17L15, USP17L17, USP17L18, USP17L19, USP17L2, USP17L20, USP17L21, USP17L22, USP17L23, USP17L24, USP17L25, USP17L26, USP17L27, USP17L28, USP17L29, USP17L30, USP17L5, USP17L7
